Transcription factor: FOS (Fos proto-oncogene, AP-1 transcription factor subunit) (part 4 of 5)
Species: Homo sapiens
Database: UniBind robust binding sites
Method: ChIP-seq peaks with a well-placed motif match, within 1000 bases of a transcription start site; from most of the collection's experiments

Genes with a site, most supported first, continued:
TRMT10A, PPP3CA, PPP3CA-DT, ENSG00000286124, RN7SL728P, AC004069.1, RNU6-733P, OSTC, PITX2, AP1AR, ENSG00000260526, ARSJ, RPSAP35, GTF2IP12, ENSG00000291203, LOC105377411, ENSG00000280711, JADE1, PCDH10, PCDH10-DT, AC096763.1, ENSG00000145391, ELMOD2, OTUD4, LSM6,
MIR7849, LINC02273, FBXW7, MIR4453HG, MIR4453, RPS14P6, MTND2P33, MTND1P22, GUCY1B1, AC093817.2, TMEM192, ENSG00000249623, ENSG00000288728, AC116616.1, GLRA3, SPCS3, SPCS3-AS1, ENSG00000289149, LINC01093, LINC02434, LOC124901165, AC126768.3, AC010266.1, ENSG00000271980, LINC02213,
OTULINL, LOC124900199, ENSG00000249359, C5orf22, DROSHA, MTMR12, CAPSL, CAPSL-DT, NADK2, SLC1A3-AS1, NUP155, EGFLAM, EGFLAM-AS2, SNORD72, FBXO4, AC008875.1, C5orf34, AC114956.1, LINC02105, HSPB3, MTREX, DHX29, IL6ST, IL6ST-DT, ACTBL2,
LINC02057, TILRLS, KGD4, TMEM171, ENSG00000248942, LINC01333, ANKDD1B, IQGAP2, RN7SL208P, HMGB1P35, ENSG00000249372, RPS3AP20, SKP1P5, XRCC4, TMEM167A, ENSG00000289462, ENSG00000287180, ELL2, AC104123.1, LOC105379104, LOC105379109, PJA2, TMEM232, TSLP, AC008572.1,
NREP-AS1, APC, YTHDC2, ZNF474, ENSG00000247311, ZNF474-AS1, LOC107986448, HINT1, LYRM7, AC063976.1, P4HA2-AS1, LOC105379178, AC106791.2, CDC23, CDC25C, SPATA24, LOC124900193, ANKHD1, ANKHD1-DT, ANKHD1-EIF4EBP3, SLC35A4, TAF7, ENSG00000288095, DIAPH1, ENSG00000228737,
ARHGAP26, PRELID2, TCERG1, ENSG00000277568, ABLIM3, RNU6-588P, HMGXB3, TIGD6, DCTN4, TNIP1, ENSG00000289970, LOC100652758, UBLCP1, ENSG00000288764, AC008703.1, ENSG00000254186, AC008708.1, ENSG00000253978, UBTD2, ENSG00000289170, ATP6V0E1, LINC01484, LMAN2, AC106795.5, GMCL2,
HNRNPAB, ENSG00000289390, ENSG00000274813, ENSG00000278965, RASGEF1C, MAPK9, MAPK9-DT, AC008443.3, DUSP22, ENSG00000287265, ENSG00000216657, MIR7853, MIR5683, F13A1, LOC105374910, PAK1IP1, C6orf52, JARID2, ENSG00000271888, ENSG00000287626, ENSG00000232947, E2F3, ENSG00000288851, ASS1P1, AL133268.3,
H2BC1, H2AC1, H1-2, H2BC4, ENSG00000291336, H2AC6, H2AC7, ENSG00000282988, H1-3, H2BC9, H3C7, H2AC10P, H3C8, H4C8, ENSG00000289447, LOC101928743, BTN3A2, BTN3A1, BTN3A3, BTN2A1, ABT1, LINC00240, GUSBP2, H2BC12, H2AC12,
ZNF184, AL021918.5, LINC01012, LOC100131289, H2BC13, H2AC13, ENSG00000217862, H2BC15, H2AC15, H3C12, ENSG00000225173, LINC01623, ENSG00000224157, ENSG00000251608, HLA-F-AS1, ENSG00000227758, ENSG00000273340, HLA-G, POLR1H, POLR1HASP, ENSG00000278773, TRIM40, HLA-L, LINC02569, IER3,
HLA-C, ENSG00000288813, ENSG00000229836, HLA-B, ENSG00000271581, ENSG00000288587, MICA, DDX39B, DDX39B-AS1, NFKBIL1, ATP6V1G2, ATP6V1G2-DDX39B, NCR3, MSH5, MSH5-SAPCD1, HSPA1A, HSPA1L, HSPA1B, ENSG00000289829, GPSM3, HLA-DRA, ENSG00000196301, HLA-DRB1, HLA-DQB1, LINC03219,
ENSG00000289559, LINC03223, DAXX, KIFC1, ZBTB9, ENSG00000274259, MIR3934, LINC01016, PPARD, ENSG00000227154, BRPF3, ENSG00000246982, PPIL1, AL122034.1, BTBD9, TDRG1, LINC00951, NFYA, OARD1, TREM1, AL365205.4, ATP6V0CP3, TBCC, PEX6, CUL7,
MYMX, ENSG00000237530, CYP39A1, SLC25A27, RNU1-105P, PGK2, LOC101927020, MCM3, RN7SL244P, AL034374.1, KILH, TTK, BCKDHB, LINC01526, TBX18, ENSG00000280232, CASP8AP2, ENSG00000289988, NDUFAF4, ENSG00000283010, ENSG00000289501, CCNC, SIM1, ATG5, RTN4IP1,
QRSL1, AFG1L, ENSG00000287044, RNY3P11, ENSG00000226440, ENSG00000281613, RFPL4B, LOC101927664, ENSG00000288916, RSPH4A, NUS1, ENSG00000289372, MAN1A1, AL078600.1, TBC1D32, ENSG00000285941, ENSG00000286299, HDDC2, NCOA7, RPL21P64, ARHGAP18, AL355581.1, ARG1, STX7, MTFR2,
PEX7, ARFGEF3, CCDC28A, CCDC28A-AS1, ENSG00000288714, LTV1, SF3B5, AL138916.1, AL138916.2, PPIL4, RAET1G, AL355297.2, MIR4466, WTAP, ACAT2, SOD2-OT1, SOD2, MRPL18, TCP1, LOC124901499, RPS6KA2, AL356123.1, LOC102724357, THBS2, AL596442.2,
DNAAF5, COX19, GPER1, INTS1, SNX8, MIR589, AIMP2, USP42, UMAD1, ENSG00000283549, GLCCI1, PHF14, TSPAN13, LOC105375170, SNORA63, SP4, ENSG00000290069, ENSG00000289109, ENSG00000227436, GSDME, OSBPL3, ENSG00000286507, HOTAIRM1, ENSG00000286478, AC005162.2,
LOC105375216, ZNRF2, AC005154.3, ENSG00000281039, SLC25A5P5, ENSG00000251999, ENSG00000251802, DPY19L2P1, ENSG00000289089, ENSG00000106540, AC004837.3, INHBA, LUARIS, POLR2J4, ENSG00000273432, ENSG00000290872, DDX56, TMED4, AC004938.2, H2AZ2, H2AZ2-DT, ENSG00000290107, LOC730338, ABCA13, RNU6-1091P,
LOC650226, ZNF736, ZNF680, ZNF107, ZNF92, CCT6P1, LINC03006, CCT6A2P, TPST1, LINC03011, KCTD7, ENSG00000284461, ENSG00000289177, GTF2IRD1P1, TYW1, ENSG00000291153, PMS2P4, CALN1, TYW1B, PMS2P7, STAG3L3, BCL7B, CLDN4, METTL27, ENSG00000277072,
ENSG00000289346, ENSG00000290833, HIP1, CCL24, ENSG00000230882, ENSG00000227038, ENSG00000289059, ZP3, RSBN1L, APTR, ENSG00000281008, RNU6-532P, ENSG00000284707, BHLHA15, TMEM130, PTCD1, CPSF4, ZNF394, ZKSCAN5, AZGP1, ZSCAN21, PMS2P1, ENSG00000272752, PPP1R35, PPP1R35-AS1,
LRCH4, FBXO24, ACTL6B, POP7, FBXL13, NFE4, NAPEPLD, ENSG00000239569, NAMPT, NAMPT-AS1, ENSG00000225935, SAMTOR, HRAT17, TES, CAV2, MTND4P6, MTCYBP6, LSM8, AASS, ENSG00000234418, WASL, WASL-DT, HYAL4, CEP41, MKLN1,
AC083862.2, ENSG00000271414, SLC13A4, FAM180A, NDUFB2, NDUFB2-AS1, ENSG00000242771, CASP2, ENSG00000231840, RNY4, RNY1, GHET1, PDIA4, ZNF786, ZNF212, ZNF775, ABCB8, ABCF2, GALNT11, ACTR3B, ENSG00000289146, AC004975.2, ENSG00000275461, AGPAT5, ENSG00000249898,
TNKS, LINC00208, FDFT1, AC069185.1, ENSG00000253257, LINC03023, TNFRSF10A, TNFRSF10A-DT, STC1, KCTD9, CDCA2, ESCO2, RNU6-1276P, RBPMS, RBPMS-AS1, AC137579.1, NSD3, AC087623.2, AC016813.1, AC103724.3, PLAT, SLC20A2, SMIM19, CHRNB3, RNU6-104P,
ENSG00000290028, ENSG00000286878, ENSG00000244159, LYPLA1, NSMAF, ASPH, MIR4470, AC091173.1, ENSG00000285971, MTFR1, VCPIP1, C8orf44-SGK3, ENSG00000245910, SULF1, TERF1, CASC9, PEX2, ENSG00000288756, RNU6-1220P, HEY1, LINC01607, ZBTB10, AC100801.1, AC037450.1, LOC105375635,
TMEM67, RPS4XP10, VIRMA, VIRMA-DT, NDUFAF6, CCNE2, CFAP418, CFAP418-AS1, ENSG00000253468, OSR2, AC016877.3, RNF19A, LOC124901990, AP003472.2, UBR5, LOC101927245, SLC25A32, DCAF13, AC012213.2, DCSTAMP, KCNV1, SLC30A8, MED30, TNFRSF11B, ENPP2,
SQLE, SQLE-DT, ENSG00000253543, RNU11-4P, RNU4-25P, ENSG00000278275, RPL32P20, MAFA, GSDMD, LOC100310756, PYCR3, SACK1H, IQANK1, MIR4664, RNU6-1327P, MTCO1P11, INSL4, TTC39B, ADAMTSL1, ENSG00000222693, PLAA, AL157884.2, NOL6, UBE2R2, RN7SKP114,
ENSG00000288949, DCAF12, NUDT2, KIF24, DNAI1, FAM219A, SIGMAR1, CCL27, DNAJB5, DNAJB5-DT, CA9, TMEM8B, HINT2, CLTA, ZBTB5, POLR1E, ENSG00000289295, PGM5P2, ENSG00000279706, ABHD17B, C9orf85, ENSG00000186940, TLE4, AL353774.1, S1PR3,
CKS2, MIR4290, ENSG00000290644, MIRLET7A1HG, MIRLET7F1, MIRLET7A1, ZNF367, HABP4, TSTD2, NCBP1, NANS, STX17, ENSG00000255145, DPPA3P10, ZNF189, MRPL50, TMEM246-AS1, PTPN3, MIR3927, SHOC1, RN7SL430P, INIP, FKBP15, SLC31A1, PRPF4,
CDC26, HDHD3, ATP6V1G1, MEGF9, FBXW2, B3GALT9, CNTRL, PSMB7, MIR181A2HG, NR6A1, ENSG00000229582, AL162586.2, AK1, GOLGA2, SWI5, TRUB2, COQ4, DOLPP1, AL592211.2, CRAT, IER5L, ENSG00000179082, UBE2V1P4, TOR1B, ENSG00000289000,
POMT1, AK8, SPACA9, SURF6, RNU6ATAC, LOC124902301, GPSM1, PHPT1, ENSG00000288873, TRAF2, MIR4479, ABCA2, LINC02908, ENTPD2, SAPCD2, MRPL41, PLCXD1, GTPBP6, ENSG00000289620, LINC00102, BX842570.1, TMSB4X, ACE2, CLTRN, CA5B,
TXLNG, RPS6KA3, DDX53, SAT1-DT, PDK3, POLA1, ARX, MAGEB2, GK, DYNLT3, AL121578.3, MID1IP1, AF241728.2, ENSG00000235685, ENSG00000287223, RP2, NDUFB11, RBM10, SYN1, ELK1, ZNF630, AC244636.3, ENSG00000291285, SSX5, LOC100420083,
SSX1, LOC791091, ENSG00000234391, SSX9P, SSX3, ENSG00000225055, RBM3, AC115618.1, WAS, AC231533.1, RNU6-722P, SYP, SSX7, ENSG00000228354, FAM156A, TSPYL2, IQSEC2, HSD17B10, ENSG00000235416, PFKFB1, ARHGEF9, LOC128031833, LAS1L, SNX12, CXorf65,
ENSG00000224208, ENSG00000237265, CXorf49C, PIN4, XIST, ENSG00000278039, FTX, RPSAP15, CENPI, DRP2, BTK, ENSG00000288597, ENSG00000234345, DNAAF6, NUP62CL, PSMD10, ATG4A, NXT2, IL13RA2, LONRF3, ENSG00000227864, ENSG00000181511, ENSG00000232412, MTCO1P53, MTND4LP1,
MTND4P24, ELF4, ENSG00000225046, PABIR3, RTL8A, ENSG00000231513, ENSG00000225400, AL683813.1, RBMX, LOC105373347, RNU6-383P, HMGB3, BX546450.1, SLC6A8, IDH3G, SSR4, IRAK1, MIR718, MECP2, RPL10, AC245140.2, VBP1, ENSG00000290385, MTND2P28, MTND1P23,
MTCO3P12, MTATP8P1, MTATP6P1, RNF223, C1orf159, TNFRSF4, ATAD3A, SSU72, CDK11B, FO704657.1, LOC124903825, ENSG00000233304, LINC02780, RPL22, AL031848.2, HES2, DNAJC11, ENSG00000232208, H6PD, TMEM201, ENSG00000271264, CIROZ, TARDBP, RNU5E-1, AL021155.5,
VPS13D, SNORA59A, CELA2A, HSPB7, RNU1-1, AL137802.2, ENSG00000285853, ENSG00000186301, CROCCP2, RNU1-2, BX284668.6, ENSG00000290122, PADI2, PADI4, RCC2, OTUD3, ENSG00000284710, ENSG00000226664, ZBTB40, KDM1A, CLIC4, MIR6731, MAN1C1, PAFAH2, GPN2,
WDTC1, ENSG00000224311, TMEM222, AHDC1, ENSG00000238231, ENSG00000270605, AL353622.2, MED18, TAF12, ENSG00000229388, AL360012.1, RNU11, GMEB1, AL161638.2, RN7SKP91, ENSG00000237329, EEF1A1P46, PEF1, ENSG00000235790, AC114488.3, ADGRB2, AL354919.1, TXLNA, DCDC2B, LCK,
AZIN2, ENSG00000278997, TRIM62, AL662907.3, SFPQ, NCDN, KIAA0319L, AGO3, AL139286.2, ADPRS, MANEAL, UTP11, PABPC4, RNU7-121P, MYCL-AS1, CAP1, ENSG00000213172, ENSG00000290111, ZNF684, GTF2F2P2, LOC100128362, AL391730.2, ENSG00000233118, SCMH1, ENSG00000204060,
HIVEP3, GUCA2A, CCDC30, P3H1, C1orf50, ENSG00000283580, ERMAP, ZNF691, ZNF691-DT, HYI, HYI-AS1, TMEM53, ARMH1, KIF2C, RPS8, AL592166.1, SNORD55, PTCH2, ENSG00000229815, EIF2B3, AKR1A1, KLHL27, ENSG00000232467, TSPAN1, DMBX1,
MKNK1, ENSG00000290081, PDZK1IP1, ENSG00000226133, ENSG00000291246, ENSG00000235105, CDKN2C, LINC01562, EPS15, EPS15-AS1, OSBPL9, AL050343.2, RNA5SP48, RAB3B, TXNDC12, BTF3L4, ENSG00000277397, LDLRAD1, AL357673.2, ENSG00000225632, AC096536.3, AL353681.1, JUN, ENSG00000290013, AL592431.2,
FGGY, HSD52, FOXD3, FOXD3-AS1, AL445205.1, UBE2U, CACHD1, MIER1, IL23R, SERBP1, RNU6-1031P, HNRNPCP9, ANKRD13C, ANKRD13C-DT, CTH, AC105271.1, ENSG00000181227, RABGGTB, PIGK, ENSG00000289212, AK5, MIGA1, RNA5SP21, FUBP1, IFI44L,
ADGRL2, LINC01361, ENSG00000249237, BCL10, ENSG00000223653, DDAH1, AC092807.2, AC092807.3, ODF2L, LMO4, ENSG00000234518, ENSG00000284637, GBP6, BARHL2, HFM1, CDC7, SNORD21, ENSG00000229052, AL049796.1, LINC01787, AGL, SLC71A1, ENSG00000288826, AL445928.2, LOC101928334,
S1PR1, ENSG00000237460, NTNG1, ENSG00000289612, ENSG00000226822, SLC25A24, ENSG00000280186, STXBP3, CLCC1, AL356488.2, SCARNA2, SARS1, CELSR2, AMIGO1, CSF1, SLC16A4, INKA2, INKA2-AS1, ST7L, CAPZA1, MRPL53P1, LRIG2, LRIG2-DT, RPS15P1, MAGI3,
RSBN1, AL137856.1, AL121999.1, BCAS2, SIKE1, NGF, LOC105378920, TRIM45, SPAG17, LOC105378930, ENSG00000187481, ENSG00000226443, PHGDH, LOC124904631, SRGAP2C, RUMY2, GPHRA, NBPF25P, PEX11B, GNRHR2, RNVU1-6, ENSG00000233396, AC239799.2, ENSG00000287978, CHD1L,
LOC128071544, ACP6, GPHRB, RNVU1-1, H3C13, H2AC20, H2BC21, TARS2, ENSG00000203804, ENSG00000289457, CTSK, SEMA6C, ENSG00000289288, LYSMD1, ENSG00000163156, PIP5K1A, ZNF687, ZNF687-AS1, AL391069.1, POGZ, TUFT1, AL365436.2, FLG, SPRR2C, S100A6,
ILF2, ENSG00000235015, AL358472.3, CFAP141, HAX1, RNU6-239P, ENSG00000287064, AL451085.1, PBXIP1, TRIM46, KRTCAP2, RUSC1, RUSC1-AS1, RNU6-1297P, MSTO1, AL353807.2, RIT1, LAMTOR2, UBQLN4, PMF1, PMF1-BGLAP, GLMP, ETV3, ENSG00000286005, ENSG00000233712,
CADM3, OR10J2P, CFAP45, MIR4259, ENSG00000287040, CD244, LOC124904441, KLHDC9, ADAMTS4, NR1I3, CFAP126, ENSG00000288670, AL592295.4, AL592295.5, ENSG00000227243, DDR2, RGS5-AS1, RGS5, MIR3658, RPS3AP10, FAM78B, TADA1, POU2F1, TIPRL, ATP1B1,
ENSG00000234604, SELL, NTMT2, FMO4, VAMP4, ENSG00000227177, RABGAP1L-DT, MRPS14, RASAL2-AS1, CLEC20A, C1orf220, AL137796.1, SOAT1, ENSG00000261831, QSOX1, OVAAL, ENSG00000251520, MR1, AL390856.1, ENSG00000228918, NPL, SHCBP1L, C1orf21, C1orf21-DT, PRG4,
RGS2-AS1, AL357793.1, ENSG00000228167, RNU6-570P, TNNT2, PHLDA3, CSRP1, LMOD1, ELF3, ENSG00000234678, AL691482.3, ADIPOR1, ATP2B4, ETNK2, MDM4, SLC26A9, AL713965.1, AC244035.2, AL137789.2, ENSG00000226843, ENSG00000228081, AL023754.2, AL022397.1, ST13P19, HHAT,
SNX25P1, ENSG00000288738, SNORA16B, NSL1, TATDN3, ANGEL2, ENSG00000223375, ENSG00000225561, LYPLAL1-DT, XRCC6P3, HLX, HLX-AS1, ENSG00000289142, DUSP10, AL513314.1, TAF1A, TAF1A-AS1, MIA3, BROX, AIDA, RNU6-1319P, DEGS1, RNU6-1008P, SDE2, ENSG00000289341,
ENSG00000270598, ACBD3, ITPKB, LOC124904530, NUCKS1P1, RPS18P3, ENSG00000237193, ENSG00000280157, AL136379.1, AL670729.2, H3-4, RHOU, ENSG00000282111, RAB4A, RAB4A-AS1, NUP133, ENSG00000223635, GALNT2, MAP3K21, ENSG00000228044, RPL23AP23, MTND4P10, MTND4LP21, MTND3P8, ENSG00000227236,
ENSG00000226750, BX323046.1, ENSG00000238224, SMYD3, TFB2M, CNST, ZNF695, OR6R1P, OR2AJ1, OR2T4, OR2T6, ENSG00000276520, ZNF672, LARP4B, IDI2, AL139280.2, AL356433.1, KLF6, ENSG00000288755, AKR1C1, U8, LOC124900291, TUBAL3, ENSG00000240180, FBH1,
ANKRD16, MIR3155A, MIR3155B, ENSG00000289934, LOC107984202, PROSER2, LOC105376419, AL355870.1, BEND7, MIR4293, CDNF, HSPA14, MSANTD7, MEIG1, ENSG00000237470, ENSG00000232739, RSU1, LOC105376435, AL590378.1, AL513128.3, PRTFDC1, ENSG00000285859, ENSG00000284951, ENSG00000290434, AL390961.1,
FAM238C, MASTL, YME1L1, DNM1P17, ENSG00000241621, RN7SL63P, LYZL2, AL359546.1, ZEB1, ZEB1-AS1, ENSG00000237797, HMGB1P7, KIF5B, ENSG00000233825, ENSG00000233387, AL121748.1, ENSG00000288987, CUL2, FZD8, ENSG00000290535, SEPTIN7P9, LINC00839, CSGALNACT2, CSGALNACT2-DT, DEPP1,
OR13A1, MARCHF8, BMS1P1, MAPK8, AC068898.2, TMEM273, OGDHL, ENSG00000226200, AL589794.2, ENSG00000236944, AL731537.2, PRKG1, DKK1, PRKG1-AS1, ENSG00000227121, ZWINT, LOC124902546, AC016396.2, RN7SL394P, TACR2, PRF1, DNAJB12, MICU1, MIR4676, ENSG00000280166,
NUDT13, RNU6-833P, SYNPO2L-AS1, SEC24C, LOC124902453, CHCHD1, ENSG00000288823, NDST2, ENSG00000272916, AC063962.1, KAT6B, VDAC2, KCNMA1-AS2, ZMIZ1-AS1, ENSG00000282432, ENSG00000270874, ADIRF, STAMBPL1, ACTA2, LIPA, IFIT1, PANK1, PANK1-AS1, RPP30, HECTD2,
FGFBP3, FGFBP3-AS1, CPEB3, MARCHF5, HHEX, CEP55, RBP4, PLCE1, ENSG00000234724, PAWRP1, SORBS1, TCTN3, TLL2, ENTPD7, AL133353.1, CWF19L1, ENSG00000231188, LBX1-AS1, SUFU, BORCS7, ENSG00000270316, AL358790.1, NT5C2, PCGF6, NEURL1-AS1,
SFR1, ENSG00000215002, LINC01435, AL353740.1, SMNDC1, LOC105378482, PDCD4, ENSG00000203497, SHOC2, BBIP1, ENSG00000288938, ENSG00000233547, ENSG00000234393, SHTN1, AC023283.1, ENSG00000258114, RAB11FIP2, CASC2, EIF3A, ENSG00000289126, PRDX3, GRK5, ENSG00000289966, SEC23IP, AC063960.2,
ENSG00000286114, GLRX3, LINC01164, FP565171.1, ENSG00000224758, ENSG00000289039, ENSG00000289633, TUBGCP2, ZNF511, ZNF511-PRAP1, BET1L, RIC8A, IFITM1, B4GALNT4, AC131934.1, RPLP2, PNPLA2, CHID1, TOLLIP-DT, AC091196.1, IFITM10, KCNQ1OT1, OSBPL5, RRM1, OR51F2,
MMP26, OR52S1P, AC104389.2, HBD, ENSG00000229093, OR51B5, TRIM6, OR56A1, CAVIN3, TPP1, MRPL17, ZNF214, NLRP14, TUB, TUB-AS1, NRIP3, NRIP3-DT, DENND5A, AC011092.3, ENSG00000254719, ADM, RNF141, IRAG1-AS1, LYVE1, CTR9,
GALNT18, H3P33, TEAD1, TEAD1-AS1, ENSG00000254670, RRAS2, COPB1, INSC, LINC02751, OTOG, ENSG00000256464, ZDHHC13, CSRP3, MIR4694, HTATIP2, LINC01495, LOC105376588, LOC100533706, LGR4, BDNF, LINC02755, ENSG00000227160, EIF3M, CSTF3, CSTF3-DT,
TRIM44, AC090692.2, ALKBH3, ENSG00000246250, ENSG00000254497, SLC35C1, PEX16, ZNF408, ARHGAP1, MTCH2, FNBP4, OR4C9P, GTF2IP11, ENSG00000254518, SEPTIN7P11, OR5G3, ENSG00000290749, OR5AK4P, SLC43A1, CLP1, LOC100422398, GLYATL1-AS1, MS4A6E, MS4A10, TMEM138,
LOC105369329, DAGLA, SCGB1D2, AP003064.2, MTA2, B3GAT3, INTS5, SNORA57, CSKMT, ENSG00000255432, C11orf98, POLR2G, TAF6L, AP001160.2, NXF1, RNU2-2, CHRM1, PLAAT4, PLAAT3, ZFTA, COX8A, ENSG00000256100, OTUB1, FLRT1, AP000721.2,
STIP1, ENSG00000289486, BAD, GPR137, SF1, ENSG00000269038, EHD1, MAJIN, MRPL49, FAU, POLA2, ENSG00000285816, AP000944.6, CDC42EP2, ENSG00000278050, ENSG00000278144, ENSG00000279243, AP000769.6, ENSG00000279093, ENSG00000290026, MIR4690, SNX32, CFL1, ENSG00000254596, CTSF,
CCS, CCDC87, ENSG00000179038, AP001885.2, ENSG00000283257, NDUFV1, NDUFV1-DT, C11orf24, LOC105369363, MRGPRD, TPCN2, LINC02953, FAM86C1P, ENSG00000291186, RNF121, XNDC1N, XNDC1N-ZNF705EP-ALG1L9P, ENSG00000274664, ATG16L2, COA4, LIPT2, LIPT2-AS1, AP001972.2, SNORD15B, SERPINH1,
LINC02761, LRRC32, ENSG00000224829, AP002812.2, ENSG00000255115, LINC02734, DLG2, TMEM126B, TMEM126A, RNU6-560P, ENSG00000254699, ME3, FZD4, FZD4-DT, ENSG00000254794, LOC101929174, ENSG00000279304, PANX1, ENSG00000250519, IZUMO1R, SESN3, ENSG00000245552, ENSG00000255376, PGR, CFAP300,
BIRC2, ENSG00000288833, MMP12, DCUN1D5, ENSG00000254569, CASP1P2, CARD18, SLC35F2, RAB39A, ACAT1, AP002433.1, ENSG00000287245, RDX, RPS17P15, CRYAB, HSPB2, HSPB2-C11orf52, AP000907.2, LINC02762, HTR3A, SIK3, AP000936.1, PCSK7, RNF214, UBE4A,
IFT46, AP000941.1, ENSG00000255422, COX7CP3, MIR4492, RN7SL688P, ENSG00000245385, LOC105369527, BLID, AP002762.3, JHY, OR8G2P, OR8X1P, OR8B4, OR8B8, OR8A2P, SIAE, CCDC15, CCDC15-DT, ENSG00000149557, ENSG00000260209, TIRAP, ENSG00000254607, FLI1, KCNJ5,
NFRKB, ENSG00000255057, APLP2, LINC02873, NTM-AS3, SLC6A12, WNT5B, ADIPOR2, CACNA2D4, ENSG00000256769, TEX52, TSPAN9, AKAP3, NDUFA9, ENSG00000255639, AC005845.1, VAMP1, IFFO1, AC125494.2, RN7SL380P, U47924.3, MIR200CHG, EMG1, PHB2, ENSG00000290146,
C1R, CLEC4C, FAM86FP, AC092745.5, KLRC2, ENSG00000255641, DDX55P1, LINC01252, ETV6, FAM234B, LOC105369668, ATF7IP, ENSG00000244573, ENSG00000290040, AC007655.2, STRAP, DERA, AEBP2, ENSG00000256482, DNAI7, ETFRF1, AC087239.1, ENSG00000289928, FAM133GP, AC023051.1,
CAPRIN2, AC010198.1, ENSG00000226472, ENSG00000290531, LINC02387, ENSG00000274293, TWF1, AC025253.2, SLC38A1, LOC124902923, ENSG00000257924, ENDOU, AC004241.2, WNT10B, DDN, DDN-AS1, KMT2D, TUBA1B, AC008147.1, RNU6-87P, SLC11A2, POU6F1, KRT6C, ENSG00000257402, TNS2-AS1,
ITGB7, RARG, MAP3K12, CALCOCO1, HOXC13, HOXC4, ENSG00000273046, HOXC5, MIR615, SCAT2, NEUROD4, ITGA7, DNAJC14, TMEM198B, SMARCC2, AC073896.4, RNF41, ENSG00000144785, CNPY2, GLS2, ENSG00000285528, NACA, HSD17B6, ENSG00000273536, LRP1-AS,
INHBE, TSPAN31, ENSG00000257921, CTDSP2, AC020611.2, AC078962.3, LEMD3, LOC124902953, TMBIM4, ENSG00000228144, ENSG00000257818, CNOT2, PRANCR, LGR5, THAP2, AC089984.1, GLIPR1L1, AC121761.2, PHLDA1, NAV3, AC130415.1, KERA, BTG1, ENSG00000245904, ENSG00000257195,
SOCS2, SOCS2-AS1, CRADD, USP44, SNRPF, SNRPF-DT, AC007513.1, RNU4-41P, APAF1, SLC5A8, RNY1P16, AC026108.1, LINC02401, AC025265.2, GLT8D2, ALDH1L2, WASHC4, ENSG00000289387, RNU7-94P, RFX4, AC079385.2, ENSG00000257119, FICD, LINC01498, SSH1,
USP30, UNG, KCTD10, FAM222A, C12orf76, IFT81, ATP2A2, ARPC3, PPTC7, TCTN1, OAS1, RBM19, TBX5, TBX5-AS1, AC026765.2, AC009803.2, MED13L, AC125603.3, NOS1, AC026367.3, AC026367.2, AC004263.1, LOC124900320, ENSG00000223538, AC069209.2,
RHOF, AC084018.1, MLXIP, VPS37B, ARL6IP4, KMT5A, TMED2, ENSG00000247373, TCTN2, ENSG00000178882, TMEM132B, ENSG00000280125, ENSG00000278866, ENSG00000279171, ENSG00000249345, ENSG00000256292, LOC100420119, ENSG00000279500, ENSG00000222438, AC140118.2, ENSG00000279283, NOC4L, DDX51, AC138466.3, ENSG00000280311,
ZNF84, ZNF84-DT, ZNF140, ZNF891, ZNF10, ENSG00000256825, RPLP1P13, MIPEP, PCOTH, C1QTNF9B, LOC105370115, C1QTNF9, ENSG00000223782, RNY1P1, AL136439.1, UBE2L5, MEDAG, ENSG00000289617, AL138690.1, AL390071.1, ALG5, EXOSC8, AKAP11, MIR8079, AL589745.2,
SMARCE1P5, AL138963.4, COG3, SUCLA2, SUCLA2-AS1, NUDT15, RB1, RB1-DT, AL161421.1, PHF11, EBPL, ENSG00000273541, AL158195.1, GUCY1B2, RNU6-65P, UTP14C, MRPS31P5, THSD1, SUGT1, SUGT1-DT, MIR759, PPIAP26, ENSG00000225263, BORA, MZT1,
KLF5, ENSG00000224933, MIR4500, ENSG00000271395, ENSG00000289878, CLDN10, RAP2A, AL442067.3, AL445223.1, ENSG00000260992, PCCA, ENSG00000274605, ENSG00000270632, ITGBL1, BIVM, POGLUT2, BIVM-ERCC5, ENSG00000286929, AL136964.1, ENSG00000229938, MIR8073, ANKRD10, AL139384.2, CUL4A, PARP2,
AL355075.4, RPPH1, RNASE10, METTL17, HNRNPC, METTL3, TRAV17, TRAV21, TRAV28, TRAV32, TRAV33, DAD1, OR6J1, LRP10, PRMT5, PRMT5-DT, HAUS4, MIR4707, PSMB11, DHRS2, EMC9, CIDEB, LTB4R2, ENSG00000258657, RPL12P5,
HEATR5A, HEATR5A-DT, NUBPL, ENSG00000257155, AL355112.1, RNU6-7, RNU6-8, NPAS3, AL161851.2, PRORP, ENSG00000258790, RALGAPA1, MIA2, MIA2-AS1, PRPF39, PRPF39-DT, RPS29, RN7SL1, ENSG00000278009, KLHDC2, ARF6, TMX1, ERO1A, CGRRF1, SOCS4,
WDHD1, ENSG00000271180, LINC00520, AL355073.1, LINC02284, ENSG00000243388, NAA30, DACT1, PCNX4, PCNX4-DT, SIX4, SLC38A6, SNAPC1, ENSG00000258956, WDR89, LOC105370532, MIR548H1, CHURC1-FNTB, CHURC1, FNTB, LINC02324, GPHN, ACTN1, ACTN1-DT, ENSG00000289180,
SRSF5, ENSG00000259033, ADAM21, SYNJ2BP, SYNJ2BP-COX16, ENSG00000239544, ACOT1, PNMA1, ZNF410, LOC100419503, ENSG00000259687, AF107885.2, ESRRB, LRRC74A, IRF2BPL, AC007686.3, POMT2, GSTZ1, TSHR, ENSG00000258718, ENSG00000259035, AL355095.1, LINC02328, GALC, RNU4-92P,
PSMC1, AL139193.1, ENSG00000258774, CATSPERB, LINC02287, IFI27L2, SERPINA10, SERPINA6, AL390254.1, LOC124903372, ENSG00000259084, ENSG00000275033, AL137786.2, AL162151.1, CYP46A1, RNU1-47P, RPS2P3, YY1, ENSG00000258982, AL157871.5, BEGAIN, ENSG00000275161, MIR370, SNORD114-2, SNORD114-9,
SNORD114-20, MIR134, MIR485, ENSG00000223403, MIR668, MIR382, MIR323B, AL355836.4, DYNC1H1, HSP90AA1, RPL23AP11, TRAF3, ENSG00000288610, CKB, MIR203A, MIR203B, SIVA1, CEP170B, GPR132, ENSG00000279495, CRIP2, TEDC1, ENSG00000234402, IGHD3-16, IGHVIII-67-4,
AC026495.1, LOC124900632, ENSG00000259425, ENSG00000291163, NIPA2, GOLGA6L2, SNRPN, ENSG00000214265, SNURF, UBE3A, AC100774.1, ATP10A, ATP10A-DT, AC021979.2, ENSG00000291258, TJP1, ARHGAP11B-DT, ARHGAP11B, ARHGAP11A, ENSG00000262728, ARHGAP11A-SCG5, LOC105370759, ENSG00000215296, ENSG00000259287, CHRM5,
EMC4, LPCAT4, AC021231.1, DPH6, DPH6-DT, MIR4510, TMCO5A, BMF, AC020658.5, RPLP0P10, IVD, RMDN3, DNAJC17, ZFYVE19, AC020661.4, CAPN3, STARD9, TMEM62, CTDSPL2, ENSG00000259595, SLC28A2-AS1, AC051619.11, AFG2B, BLOC1S6, ENSG00000260170,
AC090527.3, SQOR, EID1, GALK2, COPS2, ENSG00000259467, DTWD1, FAM227B, ENSG00000259773, TIPE3, LYSMD2, TMOD3, AC090971.5, POLR2M, MTCYBP23, LIPC, MINDY2, MINDY2-DT, RPL21P14, ENSG00000259393, RNF111, MIR2116, GCNT3, BNIP2, RORA-AS2,
RPS27L, PCLAF, ENSG00000259316, SPG21, RASL12, KBTBD13, SNORA24B, RNU5A-1, HACD3, DENND4A, RPL9P25, LCTL, LETM1P1, RNU6-1, CLN6, ENSG00000260007, LOC105370873, CORO2B, ANP32A, ENSG00000289525, TLE3, AC026583.1, AC009269.3, LARP6, THAP10,
ENSG00000273025, ENSG00000259440, AC022188.1, LOXL1, CLK3, AC100835.1, CSK, MIR4513, ENSG00000261606, ULK3, COX5A, ENSG00000260483, ENSG00000261779, PTPN9, ENSG00000246877, RCN2, ENSG00000260776, ENSG00000290665, SH2D7, ENSG00000259562, PSMA4, CHRNB4, CTSH, ENSG00000279719, ARNT2,
ENSG00000259461, MEX3B, CPEB1-AS1, ENSG00000259315, ENSG00000279758, HOMER2, ENSG00000260608, AC103876.1, SEC11A, AC012291.2, ENSG00000259416, NTRK3, MRPS11, MRPL46, DET1, ENSG00000261549, RLBP1, MIR9-3, MIR9-3HG, RHCG, WDR93, PEX11A, MESP1, ENSG00000259441, GDPGP1,
CIB1, ENSG00000284626, ENSG00000214433, ZNF774, AC021422.1, AC124248.2, UNC45A, AC068831.6, ENSG00000258765, FAM174B, ENSG00000272888, ENSG00000289200, MCTP2, AC087633.1, ENSG00000280048, ENSG00000259340, SYNM, ENSG00000259475, CHSY1, SELENOS, ENSG00000206168, ENSG00000261691, RAB40C, UQCC4, MAPK8IP3,
MAPK8IP3-AS1, LINC00254, ENSG00000289722, MSRB1, ABCA17P, MIR6768, AMDHD2, CEMP1, MIR3178, ENSG00000260565, FLYWCH2, AC004233.3, CLDN9, LOC100128770, LOC124903629, ZNF213, ZNF213-AS1, ZNF200, ENSG00000263212, CREBBP, LOC105371062, ENSG00000288935, GLIS2, VASN, DNAJA3,
ENSG00000275515, NMRAL1, C16orf96, MGRN1, NUDT16L1, USP7, RPL21P119, ENSG00000285543, ENSG00000262703, AC010654.1, ENSG00000260488, MRTFB, LINC02130, PARN, AC138932.5, ENSG00000279620, ENSG00000280283, ARL6IP1, ENSG00000260342, TMC7, ACSM1, DNAH3, OTOA, ENSG00000257408, ENSG00000290675,
UQCRC2, AC092119.2, ENSG00000279276, ARHGAP17, ENSG00000260714, ENSG00000262587, LCMT1P1, ENSG00000271105, ZKSCAN2, ZKSCAN2-DT, LOC124900376, RNY1P10, APOBR, SGF29, AC020765.2, AC145285.6, LOC101928188, TMEM219, HIRIP3, INO80E, AC012645.4, SMG1P5, ENSG00000273724, CD2BP2, ENSG00000260219,
ZNF785, AC093249.2, ZNF689, ENSG00000289491, ENSG00000288983, SRCAP, SRCAP-AS1, HSD3B7, PRSS8, PRSS36, ENSG00000280132, AC074050.2, CLUHP3, ENSG00000260846, AC007599.2, N4BP1, ENSG00000289119, LOC105371240, CBLN1, SYNAGE, ZNF423, LOC124903770, ENSG00000280344, ENSG00000279741, ENSG00000280027,
FTO, ENSG00000279030, ENSG00000260765, BBS2, CFAP69P1, ARL2BP, RNU6-20P, CFAP20, ENSG00000260927, RNU6-269P, RNU6-1110P, AC009118.1, NDRG4, SLC38A7, RNU4-58P, AC040174.1, LOC107984807, AC018557.1, FBXL9P, TMEM208, ZDHHC1, RIPOR1, GFOD2, THAP11, NRN1L,
PSKH1, ENSG00000261884, DPEP2, ENSG00000289618, NFATC3, RNU4-30P, ENSG00000261395, AC099314.1, TANGO6, SNTB2, ENSG00000291265, ENSG00000260537, IL34, ENSG00000279815, VAC14, HYDIN, CALB2, ENSG00000261348, TAT-AS1, ZNF821, AC009127.1, DHODH, ENSG00000279757, ENSG00000280092, ENSG00000261227,
PSMD7, PSMD7-DT, AC099508.1, RPS4Y1P1, ENSG00000280152, AC009163.6, KARS1, ENSG00000166848, AC009139.1, ENSG00000279129, LOC112268165, AC027279.2, DYNLRB2, ENSG00000259867, C16orf46-AS1, AC099506.3, HSBP1, CDH13-AS2, ENSG00000288849, SLC38A8, TAF1C, ENSG00000261471, USP10, AC025280.1, KIAA0513,
ENSG00000289551, LINC02139, GSE1-AS1, LINC02135, ENSG00000268754, LOC101928708, ENSG00000260498, BANP, LOC105371401, RNF166, CTU2, AC092120.1, ENSG00000287351, CHMP1A, SPATA33, RPH3AL, ENSG00000262294, ENSG00000262708, GLOD4, MRM3, LOC101927727, SERPINF1, MIR212, MIR132, RN7SL774P,
RN7SL784P, PFN1, ENSG00000227495, LOC105371508, SLC16A13, EIF5A, NEURL4, TNK1, PLSCR3, CHRNB1, EIF4A1, ENSG00000264772, SHBG, SAT2, AC129492.2, ENSG00000275011, VAMP2, SNORD118, RNF222, AC027045.2, ENSG00000278944, TMEM220, TMEM220-AS1, ENSG00000285220, ZNF18,
ENSG00000289910, LINC00670, AC005304.1, AC005224.2, LINC02096, ZNF286A, ENSG00000255104, RNA5SP436, TTC19, ZSWIM7, RN7SL442P, AC022596.2, ENSG00000260328, RASD1, LLGL1, AC127537.1, SHMT1, EVPLL, TVP23B, EPN2, LOC105371574, ALDH3A1, ENSG00000227685, ENSG00000266364, ENSG00000233098
